Phenotype: decreased rate of shmoo formation
Species: Schizosaccharomyces pombe
Database: PomBase single-locus phenotype annotations
Description: A cellular process phenotype in which the rate, or speed, of mating projection assembly is decreased.
Identifier: FYPO:0000571
Synonyms: decreased rate of conjugation tube formation; decreased rate of mating projection assembly; decreased rate of mating projection formation; decreased rate of shmoo assembly; reduced rate of shmoo formation
Parent terms: is a abnormal shmoo formation

Genes whose perturbation gives this phenotype (1):
- cdc42 (Rho family GTPase Cdc42): cdc42+ (wild_type, Knockdown, microscopy) PMID:41855172
